pridinol
Homo sapiens, DSigDB

Evidence: ChEMBL activity

Targets (1):
- CYP2D6 (cytochrome P450 family 2 subfamily D member 6 (gene/pseudogene)): Potency 1258.9 nM
